Transcription factor: Tox3 (TOX high mobility group box family member 3)
Species: Mus musculus
Database: TransmiR v3, ChIP-seq

Level 1: binding at a predicted promoter (2):
- mmu-mir-6546
- mmu-mir-101c
